microRNA set: myofibril (GO:0030016)
Species: Mus musculus
Database: miEAA, GO Annotations indirect mature

microRNAs (87):
- mmu-miR-34b-5p
- mmu-miR-124-3p
- mmu-miR-181a-5p
- mmu-miR-374c-5p
- mmu-miR-1a-3p
- mmu-miR-3089-5p
- mmu-miR-223-3p
- mmu-miR-30c-5p
- mmu-miR-199a-5p
- mmu-let-7b-5p
- mmu-miR-449b
- mmu-miR-182-5p
- mmu-miR-669m-5p
- mmu-miR-1896
- mmu-miR-324-3p
- mmu-miR-30e-5p
- mmu-miR-5125
- mmu-miR-466i-3p
- mmu-miR-466n-5p
- mmu-miR-709
- mmu-miR-34c-5p
- mmu-miR-466k
- mmu-miR-129-2-3p
- mmu-miR-804
- mmu-miR-1195
- mmu-miR-369-3p
- mmu-miR-329-3p
- mmu-miR-3065-5p
- mmu-miR-30a-5p
- mmu-miR-1971
- mmu-miR-1194
- mmu-miR-696
- mmu-miR-5135
- mmu-miR-5119
- mmu-miR-129-5p
- mmu-miR-136-5p
- mmu-miR-34a-5p
- mmu-miR-129-1-3p
- mmu-miR-1894-3p
- mmu-miR-1981-5p
- mmu-miR-362-3p
- mmu-miR-145a-5p
- mmu-miR-139-5p
- mmu-miR-494-3p
- mmu-miR-425-5p
- mmu-miR-692
- mmu-miR-5107-5p
- mmu-miR-323-5p
- mmu-miR-466m-5p
- mmu-miR-759
- mmu-miR-340-5p
- mmu-miR-139-3p
- mmu-miR-298-5p
- mmu-miR-3057-5p
- mmu-miR-3064-5p
- mmu-miR-466h-5p
- mmu-miR-3071-5p
- mmu-miR-17-5p
- mmu-miR-875-3p
- mmu-miR-26a-5p
- mmu-miR-24-3p
- mmu-miR-466f-3p
- mmu-miR-19b-3p
- mmu-miR-3110-5p
- mmu-miR-1199-5p
- mmu-miR-539-5p
- mmu-miR-3102-5p
- mmu-miR-665-3p
- mmu-miR-149-5p
- mmu-miR-466d-5p
- mmu-miR-449a-5p
- mmu-miR-31-5p
- mmu-miR-449c-5p
- mmu-miR-466l-5p
- mmu-miR-212-3p
- mmu-miR-3085-3p
- mmu-miR-706
- mmu-miR-466f
- mmu-miR-466j
- mmu-miR-132-3p
- mmu-miR-466i-5p
- mmu-miR-342-3p
- mmu-miR-9-5p
- mmu-miR-7b-5p
- mmu-miR-1897-5p
- mmu-miR-210-3p
- mmu-miR-23b-3p
